GO term: mitochondrial outer membrane translocase complex assembly
Species: Drosophila melanogaster
Database: Gene Ontology annotations
Description: The aggregation, arrangement and bonding together of a set of components to form a mitochondrial outer membrane translocase complex.
Identifier: GO:0070096
Synonyms: mitochondrion outer membrane translocase complex assembly; TOM complex assembly
Parent terms: is a protein-containing complex assembly; part of outer mitochondrial membrane organization
Aspect: biological process
Evidence codes: IBA biological aspect of ancestor; ISS sequence or structural similarity

Genes annotated directly (3):
- CG5662 (uncharacterized protein): involved in, ISS; IBA
- CG8004 (uncharacterized protein): involved in, ISS; IBA
- CG9393 (uncharacterized protein): involved in, IBA
